Compound: ML001
Species: Homo sapiens
Database: Probes & Drugs

Targets (8):
- ALDH1A1 (aldehyde dehydrogenase 1 family member A1): biochemical pActivity 4.8
- AMPC: biochemical pActivity 5.75
- FBXO3 (F-box protein 3): biochemical pActivity 4.5
- HPGD (15-hydroxyprostaglandin dehydrogenase): biochemical pActivity 4.55
- HSD17B10 (hydroxysteroid 17-beta dehydrogenase 10): biochemical pActivity 4.6
- KDM4E (lysine demethylase 4E): biochemical pActivity 5.75
- MAPT (microtubule associated protein tau): biochemical pActivity 5.7
- PTPN11 (protein tyrosine phosphatase non-receptor type 11): biochemical pActivity 5.0
